# mitochondrial transmembrane transport (GO:1990542)

Organism: Danio rerio
Source: FishEnrichr library GO Biological Process 2018
Set type: genes annotated to a Gene Ontology biological process

Genes (16):
agk, bcl2l16, mcu, romo1, slc25a33, slc25a36a, slc25a36b, smdt1b, timm10, timm13, timm22, timm29, ucp1, ucp2, ucp3, vdac2
